Disease: Onycholysis
Species: Homo sapiens
Database: DisGeNET, all sources
UMLS: C0085661
Class: Disease or Syndrome

Score 0.1 to 0.3 (15):
- FZD6 (frizzled class receptor 6)
- CAST (calpastatin)
- CDSN (corneodesmosin)
- HFE (homeostatic iron regulator)
- ITGA3 (integrin subunit alpha 3)
- JUP (junction plakoglobin)
- KRT85 (keratin 85)
- LAMA3 (laminin subunit alpha 3)
- LAMB3 (laminin subunit beta 3)
- LAMC2 (laminin subunit gamma 2)
- UROD (uroporphyrinogen decarboxylase)
- GJB6 (gap junction protein beta 6)
- IFIH1 (interferon induced with helicase C domain 1)
- WNT10A (Wnt family member 10A)
- KRT74 (keratin 74)
